GO term: response to nerve growth factor
Species: Homo sapiens
Database: Gene Ontology annotations
Description: A process that results in a change in state or activity of a cell or an organism (in terms of movement, secretion, enzyme production, gene expression, etc.) as a result of a nerve growth factor stimulus.
Identifier: GO:1990089
Synonyms: response to nerve growth factor stimulus
Parent terms: is a response to growth factor
Child terms with annotated genes: cellular response to nerve growth factor stimulus (47)
Aspect: biological process
Evidence codes: IEA electronic annotation

Genes annotated directly (3):
- AVP (arginine vasopressin): involved in, IEA
- KCNC1 (potassium voltage-gated channel subfamily C member 1): involved in, IEA
- KCNC2 (potassium voltage-gated channel subfamily C member 2): involved in, IEA

Further genes annotated to more specific terms (47):
ACAP2 AKT1 APP ARF6 ARPC3 BDNF BPTF CALCA CBL CIB1 CREB1 CRK CSNK1E CSTF2 DYNC1LI2 E2F1 EEF2 EEF2K EHD1 EIF4A3 FBXO43 FOXO3 GRIA1 HES1 KAT2A
KIDINS220 LCN2 MAGI2 MAPT NGF NTF3 NTF4 NTRK1 NTRK2 NTRK3 PARP1 PTPN1 RAB35 RAP1A RAPGEF1 RAPGEF2 SH3GL2 SHOC2 STMN2 TMEM108 USP8 WASF1
